Organism: Mus musculus
Source: miEAA, GO Annotations indirect mature

microRNAs (78):
mmu-miR-106a-5p mmu-miR-10a-5p mmu-miR-10b-5p mmu-miR-1187 mmu-miR-1198-5p mmu-miR-1199-5p mmu-miR-124-3p mmu-miR-125b-5p mmu-miR-145a-5p mmu-miR-149-5p mmu-miR-154-5p mmu-miR-15a-5p mmu-miR-17-5p mmu-miR-181a-5p mmu-miR-185-5p mmu-miR-1894-5p mmu-miR-1896 mmu-miR-194-5p mmu-miR-20a-5p mmu-miR-24-3p mmu-miR-26a-5p mmu-miR-297a-5p mmu-miR-297b-5p mmu-miR-297c-5p mmu-miR-298-5p
mmu-miR-301b-3p mmu-miR-3064-3p mmu-miR-3067-5p mmu-miR-3071-5p mmu-miR-3079-5p mmu-miR-3097-3p mmu-miR-30e-5p mmu-miR-3100-3p mmu-miR-324-3p mmu-miR-326-3p mmu-miR-329-3p mmu-miR-330-5p mmu-miR-340-5p mmu-miR-342-3p mmu-miR-3473a mmu-miR-3473c mmu-miR-3473d mmu-miR-362-3p mmu-miR-377-3p mmu-miR-380-3p mmu-miR-3962 mmu-miR-3966 mmu-miR-466a-5p mmu-miR-466d-5p mmu-miR-466e-5p
mmu-miR-466f-3p mmu-miR-466g mmu-miR-466i-3p mmu-miR-466i-5p mmu-miR-466k mmu-miR-466l-5p mmu-miR-466m-3p mmu-miR-466o-3p mmu-miR-466p-5p mmu-miR-509-5p mmu-miR-511-3p mmu-miR-511-5p mmu-miR-5113 mmu-miR-5118 mmu-miR-5119 mmu-miR-532-5p mmu-miR-542-3p mmu-miR-544-5p mmu-miR-546 mmu-miR-674-5p mmu-miR-698-3p mmu-miR-709 mmu-miR-717 mmu-miR-7b-5p mmu-miR-872-5p
mmu-miR-876-5p mmu-miR-882 mmu-miR-93-5p

microRNA set: endosome organization (GO:0007032)
